Organism: Mus musculus
Source: MSigDB 2026.2.Mm, Mammalian Phenotype Ontology

Members (5):
- Aire (autoimmune regulator)
- Ccr7 (C-C motif chemokine receptor 7)
- Il12rb2 (interleukin 12 receptor, beta 2)
- Slc9a1 (solute carrier family 9 (sodium/hydrogen exchanger), member 1)
- Traf3ip2 (TRAF3 interacting protein 2)

Set: MP_ABNORMAL_PAROTID_GLAND_PHYSIOLOGY
any functional anomaly of either of the largest of the major salivary glands situated below and in front of each ear
Exact source: MP:0013532
